# Tfcp2l1 (transcription factor CP2-like 1)

Organism: Mus musculus
Source: DoRothEA, low-confidence levels D and E
Confidence scale: A (highest, curated) to E (lowest, predicted from motifs or co-expression)

Confidence E, negative mode of regulation (461):
Armc12 Hip1r Nfam1 Tns4 Mafb Mlph Tmem45b Hmgb3 Rap1gap St14 Nectin4 Tmem171 Hsd11b2 Atp13a4 Sh3bp4 Cstdc4 Tst Nudt16l2 AA986860 Tmem238 Wwc1 Hmgcr Sack1f Cldn8 Folr1
Shmt1 Cyp4b1 Elapor1 Gtf3c2 Bspry Smim24 Myh14 Fgd4 Pick1 Eps8l1 Chp1 Sult1b1 Tmem236 Klf15 Fyb2 Sowahb Il1r2 Nudt18 Slc7a6 Crybg1 Fanci Macroh2a1 Dhcr24 Mertk Arhgap8
Cyp11a1 Ms4a4a Marveld2 Ctss Ksr2 Mmp7 Gprc5c Vamp8 Sult1c2 Camsap3 Myo5c Smim22 St6galnac1 Klf13 Tgm5 Flvcr2 Cyp4f39 P2ry1 Pygm Baalc Fgf2 Gsto2 Scamp2 Cd164l2 Hcls1
Lpar5 Csta3 Sox9 Otulinl Cacna1i Snx30 Zbtb7b Cd53 Cfap251 Irx3 Plekhh1 Cmtm4 Zfp750 Nsdhl Serpina1b Csta1 Cd163 Slc39a11 Liph Lrrc1 Gem Sult1e1 Trim14 Snx8 Oplah
Krt18 Shtn1 Tmcc2 Zc3h12d Pik3r5 Gsr Ap1m2 Vsig4 C3ar1 Trim69 Smarcd2 Asl Dsp Aldh1l1 Ces2f Marcks Tead2 Slpi Sdr16c5 Itgb2 Marco Fxyd3 Tbc1d14 Lsr Serpini1
Nde1 Ppp1r14c Prss8 Tbxas1 Slc7a8 Pdzk1ip1 Psme4 Mal2 Cpm Akr1b10 Sack1e Alox8 Muc1 Acacb Atp6ap1 Slc7a7 Ppp2r5b Efemp2 Nedd4l Hsd17b4 Marveld3 Fat2 Incenp Slc66a2 Prrg2
Nipal1 Il17re Cdh1 Pkib Pkp3 Vdr Fmn1 Adamdec1 Cstdc6 Anpep Cstdc5 Ptpn3 Plekhg6 Kdf1 Il18 Scnn1g Gpx2 Ttpal Cldn3 Tmem164 Slc37a2 Tesmin C5ar2 Ptk2b Stfa2
Nhsl3 Dock8 Rnf128 Slc9a2 Fbp1 Slco2b1 Tmigd3 Tmprss2 Sack1h Stambpl1 Cd200 Fhdc1 Lep Slc31a2 Rnase6 Stk17b Capn13 Klhdc7a Nudt16 Dclk2 Slc29a2 Baiap2 Scgn Ttc6 Mfsd1
Chpt1 Esrp1 Crybg2 Sash3 Pex11b Ehf Ptpn6 Esrp2 Slc13a2 Lypd6b Rap1gap2 Msc Dsc2 Rps6ka1 Nrp1 Nkg7 Kcnq1 Epb41l4b Ces2b Cftr Tlr2 Hnf4g Mtss1 Ces2a Akr1b8
Hook1 Fam124a Pck2 Alox5ap Ap1b1 Serpinb5 Pfkfb2 Ogfrl1 Evi2 Pls1 Msln Atp1b1 Pcsk1 Lipm Ovol2 Cpxm2 Ssh2 Prodh Arhgap30 Pigr Slc26a2 Ggt6 Cdh20 Ca12 Pkp2
Prkab1 Krt15 Ctnnbip1 Mrc1 Cpt2 Msr1 Capn8 Serpina1e Plekho1 Lancl2 Usp54 Cgn Tet3 Dnm2 Ces3a Irf8 Tspan8 Tfap2c Rarres2 Misp Rassf4 Smap2 Ces2e Fkbp5 Acox1
Serpina1d Prss36 Stxbp2 Ctnnal1 Egfr 2610528J11Rik Spint1 Ica1 Pla2g4f Abcc3 Glul Irf6 Fam3b Fgd2 Myo6 Clec7a Duoxa1 Slc9a7 Jam2 Krtcap3 Mlx Vps25 Cldn4 Smtn Zfy1
Prnp Rbm47 Tlcd1 Bag2 Wipi1 Abhd12 Blm Tnfrsf11a Mccc2 Slc25a10 Vav3 Cblc Lrrc31 Syn2 Slc26a9 Slc67a1 Mdm2 Mroh1 Hnf4a Gipr Dock2 Ttc39a Akr1b7 Ces3b Acp5
Syt8 Zfy2 Grhl2 Lifr Arhgef38 Edn3 Gcnt3 Mfsd2a Stfa3 Flt3 Arg2 Krt19 Sgpp2 Dcst1 Fmo5 Bcas1 Sapcd2 Rtcb Nid1 Dop1b Csta2 Rorc Irf5 Ces2g Tspan1
Lama4 Timp4 Stxbp1 Pip5k1b Tmem125 Usp43 Stfa2l1 Ddr1 Kcnk5 Emx1 Serpina1c Aacs Rab17 Cdcp1 Evi2b Atp2b4 Retsat Syk Gjc3 Zyg11a Krt7 Slc28a3 Chad Slc44a4 Nckap1l
Epcam Hgd Carmil1 Jam3 Stfa1 Map7 F2rl1 Lratd2 Igsf21 Kcnc3 Bicdl2 Tbc1d2 Ces2c Tln2 Pdcd4 Trpv6 Aph1a Arhgap45 Atp1a1 Ube2e2 Sla Epb41l5 Galnt6 Tchh Serpina1a
Tmem63c Alox5 Scnn1a Pygb Inava Pparg Plcb1 Castor1 Sptbn2 Pkig Ildr1 Etnk2 Pea15a Tjp3 Lingo3 Tlr8 Fxyd6 Sgk1 Zfp956 Gprin2 Scimp Vipr1 Tfec Psd4 Cwh43
Clec4e Wdr72 Prr15l Cyp2s1 Serinc2 I830077J02Rik Foxa1 D630039A03Rik Grn Ppp1r1b Chka Slc4a11 Zdhhc12 Dsg2 Proser2 Pcx Smpdl3b Tbc1d8 Tmem213 Pask Ptprj Homer2 Scnn1b Hkdc1 Ckmt1
Efr3b Apobr Col17a1 Acsf2 Tbc1d16 Azgp1 Cdh16 Prrg4 Tmem86a H1f0 Elf5
